SRMS (Homo sapiens): relations recorded in curated interaction databases

SRMS interacts with CALHM4 (BioGRID) [PMID 33961781]; CDC37 (IntAct/BioGRID) [PMID 32707033, 33961781]; CDC42 (IntAct/BioGRID) [PMID 32707033]; CLPB (IntAct/BioGRID) [PMID 32707033, 33961781]; DOK1 (IntAct) [PMID 23822091]; DSG4 (BioGRID) [PMID 33961781]; DUSP14 (BioGRID) [PMID 33961781]; DUXAP9 (BioGRID) [PMID 30515972]; FAM136A (BioGRID) [PMID 33961781]; FKBP5 (IntAct/BioGRID) [PMID 32707033, 33961781]; HAX1 (IntAct/BioGRID) [PMID 32707033]; HEPHL1 (BioGRID) [PMID 33961781]; HSP90AA1 (IntAct/BioGRID) [PMID 32707033, 33961781]; HSP90AA5P (BioGRID) [PMID 33961781]; HSP90AB1 (IntAct/BioGRID) [PMID 32707033, 33961781]; HSP90AB3P (BioGRID) [PMID 33961781]; HSP90AB4P (IntAct/BioGRID) [PMID 32707033, 33961781]; HSPB1 (IntAct/BioGRID) [PMID 25852190]; KNSTRN (BioGRID) [PMID 33961781]; LONP1 (IntAct/BioGRID) [PMID 32707033]; LRRC15 (BioGRID) [PMID 33961781]; LYG2 (BioGRID) [PMID 33961781]; MAP2K2 (IntAct/BioGRID) [PMID 32707033]; MTR (IntAct/BioGRID) [PMID 32707033]; NCK2 (IntAct/BioGRID) [PMID 32296183].
SRMS interacts with NEDD4 (BioGRID) [PMID 19953087]; NEDD4L (BioGRID) [PMID 19953087]; P4HA2 (IntAct/BioGRID) [PMID 32707033]; PHKA1 (BioGRID) [PMID 33961781]; PLCD1 (BioGRID) [PMID 33961781]; PTRH2 (IntAct/BioGRID) [PMID 32707033]; RBM14 (BioGRID) [PMID 33961781]; S100A3 (BioGRID) [PMID 33961781]; SKAP2 (BioGRID) [PMID 29568343]; TOMM40 (BioGRID) [PMID 33961781]; VSIG8 (BioGRID) [PMID 33961781].